HOMER1
Homo sapiens, miEAA, miRTarBase mature

microRNAs (9):
hsa-miR-19a-3p, hsa-let-7d-5p, hsa-miR-5010-3p, hsa-miR-4272, hsa-miR-19b-3p, hsa-miR-6074, hsa-miR-2113, hsa-miR-129-5p, hsa-miR-484
